Gene set: histone acetyltransferase activity (GO:0004402)
Species: Caenorhabditis elegans
Database: WormEnrichr library GO Molecular Function AutoRIF
Set type: genes linked to the term through PubMed papers that mention both

Genes (20):
ajm-1, baz-2, cbp-1, cbp-2, cep-1, chhy-1, daf-16, egl-1, end-1, epc-1, let-60, lin-1, lin-3, mys-2, prmt-5, sir-2.4, sumv-1, sumv-2, unc-37, unc-5
